# TP53

Organism: Homo sapiens
Source: Harmonizome dataset JASPAR Predicted Transcription Factor Targets
Set type: transcription factor
Association: target gene-transcription factor associations predicted using known transcription factor binding site motifs
Measurement: association by computational motif search

tumor protein p53. This gene encodes a tumor suppressor protein containing transcriptional activation, DNA binding, and oligomerization domains. The encoded protein responds to diverse cellular stresses to regulate expression of target genes, thereby inducing cell cycle arrest, apoptosis, senescence, DNA repair, or changes in metabolism. Mutations in this gene are associated with a variety of human cancers, including hereditary cancers such as Li-Fraumeni syndrome. Alternative splicing of this gene and the use of alternate promoters result in multiple transcript variants and isoforms. Additional isoforms have also been shown to result from the use of alternate translation initiation codons (PMIDs: 12032546, 20937277). [provided by RefSeq, Feb 2013] (NCBI Entrez Gene Database, 7157)

Genes (2849):
MTRFR, TRA2B, GPAT3, MAPRE1, ANKRD30A, CMTM2, SDF2, BCAR1, GNG3, VPS16, ANKRD49, NDUFA13, SHH, NF1, SVOPL, RRAD, SLC35G2, CPNE3, HCP5, RAB11FIP2, C11orf16, EMC4, PIGF, TYK2, MPZL2,
RNF180, AGRN, SERP1, VWCE, ALMS1, CD200R1L, FUT6, NANOGNB, DCST1, C19orf47, ABHD17A, KATNB1, ATP1A1, MRPL39, KYAT3, STAG1, BIRC3, GARIN1A, NOL4L, GPR19, ILDR2, PRR20C, TBC1D4, CES5A, STYXL1,
GALP, GABRA4, CHMP4C, APRT, CDK1, ERVFRD-1, KIAA1614, PTP4A2, MTARC1, FAM220A, COASY, SSPN, B2M, GP9, TMEM120A, SEC63, PRPS1, FGF2, ATL3, ADAMTS17, CNN3, NEMP1, DENND3, SLC35F1, TMEM205,
ADAD1, DEFA1B, PRLHR, TSR3, RAB8A, RPN2, TCN1, SPG11, ATM, PRXL2B, ZNF275, MYOT, LTK, PDIA5, FREM1, FEM1B, SEMA4F, LILRB2, ADK, TRAF1, IFNA16, AFF2, COL11A2, OPN4, ZNF462,
AMH, FAM107B, H2BC17, PUM1, CREM, PMFBP1, ZNF567, TCF21, SETBP1, PGM2, MBOAT7, DTHD1, TCERG1L, HCFC1, NANP, NAV2, NCKAP1, NPFFR2, ZFP57, SPOP, BMPR1A, ICOSLG, CBFA2T3, NECAP2, PRRX2,
EIF2AK2, TPST2, NBEAL1, FXR1, NDUFS1, UHMK1, FANCA, CD244, GAP43, AP3M1, FAM9B, CORO2A, UBE2A, SERPINI1, VWA5B1, MRPL12, MAP7, CCDC90B, TAF1L, GOSR1, FAT2, LRIF1, NUP210L, REEP1, USP6,
ZNF492, MRPL55, ZNF92, TBC1D3H, POLR2I, ABAT, AFF1, ARIH2, TBP, CDK19, HDLBP, FAM114A1, COLQ, TRIM33, ADCY10, FIMP1, LRRC19, DDX39B, NFKBIB, SRSF5, STRA6, RAPGEF1, ZNF197, ASNS, SAMD4B,
HNF4A, RASD2, SMN2, MYADM, HOXA9, NBR1, HLA-DQA2, PLEKHG5, GPD1, ZMYM2, RMI2, GPR15LG, BABAM1, FAM86C1P, DNAAF4, KCNJ8, SLC41A1, KLRC1, AFG3L2, GFER, PAX6, SUPT6H, MSN, ZNF674, TGIF2LX,
GABRR2, LRRC49, CRNN, CERCAM, HLA-B, SUGP2, POMK, SAMD5, CAMK1D, EPHX2, MPZL3, H2AC13, H3-3B, ZNF414, PCSK7, RGS13, TBC1D14, TMEM216, CPS1, ADGRE5, GDPD1, FABP1, SESN1, RELA, AR,
CCL18, ASIC5, SPANXA1, TMEM71, SNX3, POU2F1, STAP2, ADAMTSL4, AP3B2, PMPCA, NFKBID, ZNF524, CBX5, GLUD1, SCGB1D2, ABHD17C, GPX2, RB1, RSL1D1, RPTN, TSSK6, ZNF506, TEFM, ALKBH2, FARSB,
CCDC18, ZNF808, DNAJB11, PCDHGA11, GPR146, HSD17B12, CD27, NAAA, DCHS1, QPRT, ABCG1, LRIT3, PES1, NCR3, NIF3L1, STK33, ZNF555, MAFA, C5orf24, CORO1A, ZNF3, SMAD9, CCL14, SCRT1, SLA2,
KCNIP3, RPP38, RRP7A, EDAR, C6orf58, PPIAL4F, RCE1, ZNF708, NACC1, RBM8A, PLCXD1, NRK, LOC401242, MAF, NSMCE1, CCDC102A, SERPINA7, KCTD17, KRT71, RAP1A, FRMPD2, REL, PCNA, CREB3L2, ALAS1,
PLXNA3, MED21, GDPGP1, FSTL5, KRTAP11-1, MAK, CYREN, STAT6, BTBD9, SLC27A3, REST, SCIN, KXD1, EXTL2, TRIM17, TKTL2, PDCL2, TTC29, MAP3K7, PRMT1, SF3B6, FOXJ3, LTO1, GNB1L, IRAK3,
TIMM44, PLEKHA8, EPB42, ITFG2, PSMA8, PRR20B, DAPK1, MORN3, FTL, XKR6, FGF8, ATP6V1D, RAB25, C1QTNF5, FRMD6, ASCL3, CLCA4, OPRM1, RPS27, MESP1, HDAC8, CCDC6, CYRIA, CRELD2, BCL2L14,
LMO4, AKAP8L, MFRP, TCF19, CRLS1, ENKUR, AGO3, LGALS13, AFM, EVI2A, CEBPD, LYSET, FOXP1, SLC9A1, TNRC18, CD1B, M1AP, ETS1, NOP58, ANKRD24, ITGA5, KRTCAP2, ASPHD1, POLDIP2, SIMC1,
ICAM2, ELP6, PHOX2A, DDX10, OSBPL11, ZPR1, NDUFS2, LURAP1, PRKN, SLC7A2, SESN2, RAD54L2, SIRT2, TSEN15, ADAM32, MBP, KGD4, NANOG, CSTF3, C9orf85, IRF1, AHCYL2, IRF5, LRRC37B, IER5L,
IL31, ERN1, AKAP12, CRTC3, ZNF613, KLHL27, CCDC38, DNMT1, POU3F1, GGACT, NBPF3, PHF3, DPEP2, OGG1, DUX4, LINC02877, PALM, SPNS2, CD79A, CXCR1, BAAT, SPSB3, NLRC4, TTC1, CYB5R3,
FAM149A, L1CAM, NOL12, TMEM164, MAP2K4, C15orf62, PJVK, TNRC6B, SLC75A1, BEND4, EIF4G1, TEDC1, SCYL2, PUS7, RND2, SARS2, FERMT2, CDKN1A, CDK2AP2, EGF, RNF25, SSU72, PIAS2, TP63, HSD3B7,
INMT, GORAB, ZNF600, PRR5, ATP1A3, DGUOK, SAT1, PNRC2, CNOT4, YARS1, APPBP2, KCNE4, CCDC7, PUS7L, CCL19, KANSL3, BDNF, EXOC5, ERGIC3, RUSC1, EXOC7, TMEM218, TMEM121B, IFITM5, IFNA17,
TMEM252, BEGAIN, ZNF112, ATP6AP2, UTY, MEOX2, TARP, MDGA2, TXNRD2, ARL4A, MKNK2, OR11A1, SLC10A2, ARHGEF11, MGAT4C, SMIM3, H2AC17, CD22, SPRR1B, ZDHHC23, ZNF77, TXNL1, APLF, DLGAP1, ZNF746,
ATP13A4, GSDMD, DEPDC5, TATDN3, RBP1, VAT1, RAMP2, CYP4F11, GK2, SLAMF7, EXOC8, MAFG, KCNMB1, FOXD4L4, DDX60L, WIPI2, ECHDC1, IFT27, LINC02872, EARS2, RBPJ, C9orf153, ZFR2, PRR20A, GNL3L,
UBA5, F12, PIK3R1, PTPN22, OSMR, MAPK1IP1L, SYT2, PI4KB, FAM218A, IRGC, EYA1, MGA, MOG, EXOC3L1, CAPN2, CP, TEX101, SYTL5, SEZ6L2, C22orf46P, AGAP9, SERINC3, SELE, GALK1, FZD6,
ZNF45, PHYH, RNF19A, NMUR2, SPATA2, RHOG, SLX4, APLNR, GLRA1, CDK6, ANAPC11, ZNF507, ASAH1, DENND1B, FASTKD5, TNF, HADHB, TBL2, DMAC1, HEPN1, MVB12A, ADH7, COL4A4, RAP2C, IL32,
PPP1R3D, PEX12, SGCD, ADGRF5, YTHDF2, ZNF223, GNB5, TTPA, MMP9, ZBED11, VTA1, ERBIN, ZNF398, TMPRSS2, UTP23, MIR3648-1, DHRS7B, TRIM13, RNF181, S100P, FXYD2, EHD2, TRIM28, PDIA6, ARID3B,
FEN1, USP36, THAP5, RPAP3, MEST, BBS2, RRAGB, GBP5, FRMD3, MROH6, CC2D1B, C18ORF21, VEPH1, HNRNPU, CYBA, CAD, PRSS35, MRPS27, CHRNA6, CIZ1, ROPN1L, KIF24, AURKAIP1, KIDINS220, POF1B,
BPI, SEC14L2, MAB21L3, ENTPD4, RFX5, KRTAP7-1, FN1, CCR2, FAM120AOS, DAAM2, SACK1D, NBPF1, PATL1, ARMC5, STAG3L1, STAT2, RTBDN, AMPD3, GAPVD1, KRT7, GABARAP, NCK2, SYCE3, PDZD11, RNASE4,
XAB2, NDUFAF5, PRKAB1, CALB1, PIK3AP1, TDRD10, FERRY3, ABCC11, RHBDL2, TRAPPC9, TRIM32, CNPY3, TMEM161A, ADGRF1, HNRNPH3, POPDC1, CDK11A, SAXO1, USP6NL, RPL10L, VPS35, CELA3B, RPL15, ARHGAP9, MYBPH,
SYT1, PGM3, CCK, RGS10, KCNA10, GLO1, SH2D3C, EFNA3, ZNF566, B4GALT6, FES, MACIR, PRAMEF16, DHX38, ABLIM1, TVP23B, RNF166, PAPOLG, EGFL7, TONSL, REXO1L1P, ARHGEF15, SCN1A, NUTM1, CTSO,
UBE2Q1, R3HDM4, HMHB1, BACH1, LIN54, HTRA4, CIMIP2B, CAMK2G, SLITRK2, OR10H2, DST, CYP11A1, LMF2, ATP1B2, CEP68, RRAS, DTNA, PNPT1, EGFR, MTFR1L, CHCHD4, PTX3, INO80C, FGF4, TFPI,
SLC22A4, HMGB2, OR7D4, TRPA1, TIAM2, RHEBL1, TMLHE, NDUFB5, KLHL22, LRRCC1, VASP, B3GALT5, TP53BP2, VAX1, NMRK2, ZC3H12D, AGTR2, FHL2, CACNA1C, PGBD1, EPHA5, SLC9A4, ST6GALNAC4, NUPR1, RAPGEF3,
TSPAN13, YY1AP1, ZNF384, B3GALNT1, CDK3, NUAK2, ZCCHC4, TNNC1, SACK1F, HRAS, LZTS1, VPS35L, ETNK1, PRR20D, COLEC11, ERVV-2, CORO2B, GPM6B, GBE1, AKAP19, B3GALNT2, PGPEP1, ALYREF, IMMT, MMP25,
DBF4B, ACCS, SLC10A6, IRX1, FAR2, ARMC1, RNF207, GBP4, ZKSCAN1, INAVA, METTL13, SLC25A42, SLC35G6, RFC4, SLC66A1LP, ATXN2, MAP2K1, SETDB1, NDUFV2, PRICKLE1, TMED1, RPA3, PDF, CNOT2, SIK3,
PNPLA2, HMGXB4, YAP1, PLCG2, CASP6, DIS3L2, DNAH12, SPN, TMEM14A, GSK3B, WDR82, DEFA1, GALE, QPCTL, CDC42EP2, ZNF383, ZNF789, IL21R, SPRY1, BRD10, PRR14, C22orf39, DUX4L4, PRDM1, ANG,
NME5, RRP1, F7, MAJIN, SPACA5, STAG3L4, POP1, PHLPP2, TFAP2A, ATG16L2, HSPH1, RAI14, KIF9, FRMD4B, ZBTB46, PPP1R1C, HERC5, PEX26, TNFAIP1, SPTLC2, GINS3, PAMR1, BMP2K, CFAP58, ATP6V1E1,
ACADM, SLC24A4, CAPN7, NDRG4, PRKAG1, GRK3, APOBEC3B, GABARAPL2, BLTP1, NBPF14, ABCA4, CHRNB3, MTX2, OBSL1, GEMIN5, DGAT2, TIMM10B, CDC42EP4, C2CD4D, FADD, PDCD7, RRAS2, BCORL1, EHMT2, CAMK1G,
ZNF740, GRIK1, CHIT1, FSCB, MACROD2, KCNJ15, VAMP3, PGLYRP1, ABCG5, UBR5, IQGAP3, PRKACB, MAPK6, TTC3, SLC25A19, CAMLG, GABRG2, KAZN, DHRS9, ZNF334, TMEM69, TTC32, SPATA31G1, GARIN3, SLC26A1,
RWDD2B, HS3ST5, NCAPH, STAT5A, GINM1, TLL2, PRPF8, PLGLB2, FPR2, MTMR12, ADPGK, PARK7, DHX32, FLT1, XRCC2, ARPC4, MAEA, NES, ANGPT2, CFAP141, MTOR, ETS2, IL33R, FBXL18, NTN1,
SNAP23, TMEM132B, ZNF207, SYNJ1, PYGL, IL5RA, CTNND1, MNT, DCAKD, MORN1, CAAP1, CR1, IFNG, RAD51B, TMEM160, HOMEZ, KRT12, IFT140, PTCD3, MSH6, HNRNPA0, MUC15, NAPSA, ZNF354A, TADA2B,
BHLHE40, GPR68, YRDC, TRAT1, EIF5, KPNA4, TOMM20, SYTL2, EDA2R, ATP2C1, PTGER4, ZNF367, CRK, AGBL5, ARFIP2, RTL8A, LRRC25, ACAT2, DNAH9, GPR34, AKAP1, ARSL, MYL1, MMEL1, H2BC21,
PPP2R2B, HAO2, COL3A1, TREML2, MMP14, CCND3, MMP19, SULT1C2, HVCN1, SIRAL1, TRIM26, PCDH8, ADH4, EXOSC5, EEPD1, TDP2, SDS, CCNB1IP1, KRABD3, WRAP53, WDR37, MILR1, CNTN6, LILRB1, NUP85,
PWP1, TROAP, DAZAP2, SMAP2, SHISA2, NEK1, ZNF574, BEST3, CREB5, GARIN5B, TALDO1, TFAP2C, ZC3H10, LGALS1, STOM, SCD, PARP15, ELAVL4, MANF, C6orf120, F11R, NEDD1, SGO2, FAM9A, RAC2,
PCED1B, CCR8, COL8A1, PPP4R3A, KLHDC3, FAM186A, PSAP, ACTL8, GPR3, RNF8, ECHS1, IPPK, RNF11, POGZ, PYHIN1, NDUFA2, CORO1C, TBC1D10A, ISL2, SPAM1, XRCC6, ERI3, RBP7, SYBU, KCTD3,
GYS1, LIMS3, ZNF561, REXO1L2P, RGS21, CABYR, VNN1, RPS20, LRRC8A, DHX29, KDF1, BCL2L1, TDG, MBOAT4, UGT1A6, AWAT2, UPF2, GIPC3, FGF13, C1QTNF3, CFAP410, RBM41, THAP7, PPP1R16A, LRP6,
C1S, MUC4, DGKD, TCF7L2, KCNN3, MEIS2, ITGAM, SLC28A3, KRT25, BIRC2, TMEM95, TRIM39, KCNN1, CAMK4, CALCRL, FSTL1, SLC23A3, NDUFB4, SCGB1D4, TATDN2, RAP2B, APC, HPX, IFNA4, SZRD1,
BBC3, IQCF2, TOR1B, PDCL3, R3HDM1, MALSU1, CCDC124, OAZ3, INHBE, PLPPR5, ECH1, GMPR, MCHR1, PMM1, NEK7, MRPL21, ADAM23, SLC25A26, ANKRD10, FOXRED1, SLC25A25, UVRAG, DNAJB13, HERPUD1, CENPB,
COG1, PDCD2, BCL3, LSR, FBXL14, NFE2, SPTBN5, SYAP1, ZNF597, CDC34, LARP1, CST5, TBC1D7, CFLAR, SNX25, MED28, BSG, CASC3, PRICKLE4, THUMPD1, F3, DHX34, CFAP46, DMP1, CSNK1G1,
WBP2NL, BCCIP, SLC12A6, GANC, FBXO34, USO1, TNIP3, CD5L, CCDC12, MASTL, ZBTB9, KIF7, GPSM1, SYTL1, FAM135A, RTL4, CYSLTR2, ZDHHC17, CAMSAP3, CFAP91, SLBP, TRIM9, ORC3, TSC22D1, SOX6,
HID1, PPP1R9A, LFNG, ARHGAP36, ANKRD54, UFSP1, WDR48, ITPKB, ZNF562, CYP27B1, ETV1, PCMT1, B4GALT4, FABP6, ALKBH4, ERCC1, TXLNGY, ESCO1, SMAD3, CDYL, CHI3L2, SIAH2, NAA35, IL36RN, THBD,
DPYSL2, NRN1L, WDFY3, TMSB10, KLHL9, SLC35E4, ASPHD2, C20orf203, CDH3, LDLRAD4, ARRDC2, TMC5, ZNF57, EXOG, OXLD1, RHOU, LGALS12, PIGG, TSPO, ARL8B, PDHA1, SHMT2, CDK2, TDRD12, SLC30A6,
FAM153B, RNF103, SFTA2, PRR3, C5orf46, SNAPIN, RWDD4, PDPK1, SLC67A2, ZNF726, MAPRE2, ZNF221, SPANXN4, RCBTB1, GNL1, SEC14L1, KREMEN2, MAGEB1, DMAC2L, PDAP1, AGTRAP, C1orf35, APC2, IFT20, UBE2E2,
PDXK, SUN1, RRBP1, GPR84, ZNF696, PKHD1, BIRC5, INTS6L, FARSA, RBM12B, ZNF570, PACSIN1, GBA2, MYOZ1, CNOT12, DPY19L3, SLC30A9, ZPBP2, PHC1, HNRNPM, ZNF366, AMOTL1, ZEB1, TJP1, FDX1,
LDLR, SEC13, CCDC78, CBY3, MAPK15, TMEM94, RPL41, CTNNBIP1, DMAP1, REPS2, PTPRD, ADAM22, TMEM43, ZBTB6, DNAAF11, RHBDF2, MSH2, SMN1, SPECC1L, PPA1, OXR1, TNS1, PLGLB1, DRC8, CXCL10,
FOXD4L5, CDC6, PAIP2, KIF1C, ZNF670, SYCP1, CRYZL1, SLC2A13, DCTN6, SLC25A22, SMARCA4, BBS7, EDNRB, TRMT1, FOXO4, SMCHD1, PHLDA1, SPATA8, PABPN1, WWTR1, MAPK10, CSGALNACT2, HSPB6, CHAC1, SUB1,
NONO, VAX2, RGS4, UBE2V2, FAM13A, SAA4, HSPD1, SETD2, FAM111A, AMDHD1, RPL17, ATP8B4, ACY1, YAE1, FLT3LG, SFXN3, SNX10, NDUFA3, ZFPL1, PEA15, ARMC12, MTAP, TAS2R5, NME4, ODAD3,
MARK2, SKA1, CAPNS1, CSH1, FAM50A, KBTBD2, CCDC32, RGPD2, VMA22, RGS8, ACSS2, SLC37A4, EEF2KMT, DCTN1, XCL2, LINC01465, BEND7, PTK2B, GOLGA3, ZFP2, EGR1, GAS6, DNAI1, TSPAN9, RCAN1,
KIAA2013, CREB1, ZNF69, CASZ1, CHID1, KAT7, CENATAC, RNF214, PARP3, UBE2G1, MMP27, COPS3, NPPB, LOX, NHERF4, TRMT10C, MYO7A, FLVCR2, FZD3, GJD3, INHBB, VWC2L, TRPV3, CA11, PMVK,
SEC22C, ARL11, KCTD9, ZNF684, CCDC57, CEP164, PIWIL3, ANKLE2, AP1S3, LHFPL7, PKD1, TMEM259, GPBP1, ALG13, NEDD9, RUVBL2, GOLGB1, CPLX4, ASRGL1, RTL6, HDAC9, GOLGA7, ACOX3, PINX1, TNFRSF11A,
SCP2, KCTD12, PTCHD1, FGR, TGIF1, DMXL2, GALNT10, MSR1, PNCK, KLC2, ZNF222, RPSA, WDR33, SERPINB7, IMP4, CACNA1D, C12orf60, SERP2, NEK4, TAGAP, SAMTOR, PTBP3, KRT33B, AGAP7P, MLH3,
ALKBH1, AIMP2, ITGB1, SF3B1, SLC25A24, KDELR3, ACP6, RASSF3, EDRF1, ARHGEF2, TBC1D20, CGB7, SH3BP5, EBPL, PRR23B, FHOD3, SHISAL2A, ALDH1L1, MAP2K7, COQ10A, RNASEK, RASA3, HMGCLL1, PPT1, DHX30,
RASGRP3, FXR2, ITGAV, CHD8, DDX19A, RHCG, PIGU, ACACA, KPNA5, QARS, CHST15, RFNG, CIAPIN1, ATOX1, CCNF, ARHGEF18, RPL27, CBR4, RCVRN, TMEM177, LOC401052, ETV3, UBXN1, HRK, DHRS2,
ECI2, IKBKE, ABRAXAS2, MARS2, PCDHAC2, SHISA4, ZSWIM7, ZNF641, FLNA, B3GAT3, NFKB2, NAB2, NEURL1B, AP4B1, RNF6, PPM1A, TRIM36, TFRC, TUBAL3, FUT7, GSS, SOCS7, DDX52, CAPS2, MFSD6,
CUTA, SLC24A5, GPS2, CD72, CDC25A, KLHDC9, ANO6, TMEM51, C22orf15, MYL7, TAFA4, MYOF, NPNT, IL17RA, MAMLD1, DBH, LINC00685, SON, MADD, PURG, ZSWIM5, PHB1, ZGLP1, ADGRG2, FUT4,
TSR1, MFAP1, NFKBIE, TMEM255A, TRIOBP, CLCN7, XAGE3, MSTO1, ANKMY1, OFD1, C12orf57, KRTAP3-3, TLCD1, PRDX5, AKAP11, TMEM100, POTEA, COL19A1, MEGF8, SPINT3, LCE3C, TCEA2, SP1, PLA2G12A, CCDC110,
DYNC2I2, CCL23, GNB2, C6orf136, SLC16A2, ARID1A, RPS13, WDFY4, SULT1B1, CD9, IL40, RPL39L, TSSK2, MRPL28, TMEM67, PKD2, LIFR, TUBGCP4, ZNF106, RDH12, PTEN, GABRR1, KLHL11, MTBP, OSBP,
STK11, SCG3, PPME1, MS4A10, NIBAN1, ZIC5, CRBN, NRG3, INCA1, ZMYND11, SERPINE3, PMP2, FITM2, AMY1A, WDR74, KLK12, LILRB4, DCTN5, SYNJ2BP-COX16, MID1IP1, AIRIM, GARIN5A, ODAD4, SH3BP5L, ZNF396,
MIER1, MCF2L2, FLG, ZNF608, SLC35G5, PIK3C2B, CLGN, OCRL, MMRN1, SENP8, APH1A, MUC7, IGF2BP2, ZNF276, PHKG1, KRTAP2-4, PLD3, SMAD2, FMO1, IRS4, CHCHD5, RNF138, UQCC1, SEMA4A, PPIAL4D,
LCE3D, RPRD1B, DUX4L6, PRSS3, SEC22B, VPS13D, RBM33, ZNF257, TOR1A, TMEM183BP, CD59, BID, ALX4, TMEM141, ITIH6, SIM2, ZNF853, PTPMT1, NEXN, HDGF, SCAND1, E2F2, LTBP1, MRPS17, UNC45B,
MSL3, IL15, OR4C13, APAF1, SUPT16H, GP6, ABHD12, C1D, ZNF324B, ACTN1, DMWD, ATP13A1, OSR2, RASSF5, PPA2, TBCE, CANX, ZUP1, VPS13B, KLRD1, OGA, MGST3, GDF15, ENPP3, PJA2,
ANKRD34C, VPS13A, SPRR4, AGBL2, MPP7, ZDHHC14, CHD9, DCLK1, CRTAC1, AFF3, MXI1, CMTM7, CDC20B, RBMXL3, DLG5, PIK3CD, TYMS, LSM2, NHSL3, PLA2G6, ERF, RPS14, SDHAF2, DLK2, UBE2F,
MRPL19, TARS1, LSMEM1, RBM28, ATAT1, USP42, BMP4, PRRT2, SH2D3A, EEA1, GJD4, PRKACG, KIF2C, COL13A1, FUT5, SMARCE1, FBXL21P, SP7, H2BC18, SCAF1, PRKAA2, GATA4, EBF1, CTBP1, COL5A1,
UNKL, RWDD2A, ACO1, SPTY2D1, KCTD21, PTCHD3, BIN1, HCST, CLK2, RFLNB, TMCC1, ADA2, SOX17, MS4A6A, MEMO1, SPDYA, PHF13, EPN1, MAGEA2, GATC, ADARB1, RC3H1, MRPL42, CEP15, ARL13B,
FASTKD1, ACP1, TOX4, SIL1, RPS18, TPMT, HTR2B, ADIPOQ, CYP2D6, STK11IP, NAGPA, TNFRSF25, CHMP2A, RABL3, B3GAT1, TP73, CDC42EP3, COMT, GCM1, PPP1R14A, NDUFA5, SEC14L5, ZFX, PNPLA3, AKT1S1,
LTA4H, LHX2, SIGLEC15, OTX1, KIFC3, EGR2, GPRASP3, EHF, OSTC, EXOSC4, SLC7A9, COX20, DNAJC11, ABCA5, SLC25A20, TIPE1, RABGEF1, XBP1, IRX3, TRIM24, LINC02870, TIGIT, ATP1B3, RFFL, ATP2A2,
TASOR, LRRC8B, FOXR2, DUSP28, SMU1, ZNF34, SNX17, PLS3, RABL2A, DNAJB2, YIF1B, JARID2, PGA4, CACYBP, NRBF2, NOXO1, IGSF6, NREP, ANTXR2, DPEP3, TMEM39A, ARGFX, EIF3I, PTAFR, DSG4,
CAMK2B, OCIAD1, CASS4, YIPF1, ZNF253, FSCN3, LRBA, HLA-C, PDIA4, TBC1D31, SLC35A2, TMEM187, CDKN1B, PDCD10, TOMM7, WT1, CD14, GPR155, COX6B2, HOXC8, PRDM2, TRIM31, COX8A, COL9A2, MRPL32,
SCN3A, TNXB, SYP, IL36B, FKTN, BAG5, MGAT3, SPINK13, GBF1, RBFOX3, AP4M1, NRARP, CRISP1, IREB2, DAND5, HIGD2A, KCNMA1, RGS11, ZC3H4, SAGE1, MECP2, SHMT1, ART1, PDE7A, NKAIN2,
OTUD6B, BAZ2B, C1QC, PAQR6, MAN2B1, PSME4, SAMD3, MEPE, NBEAL2, IFI44, SLC7A6OS, ALS2CL, RELB, TRH, TGFA, ICAM5, CNR1, WASF2, VAPA, GFRA2, DAZL, HNRNPLL, TXNRD1, CNGB1, C1orf94,
KCTD5, SH2B2, CD1D, MIR3687-1, VHL, TTC12, WDR45, LRRC1, CSF3, TPBG, RBFOX1, UBFD1, USP19, PLA2G4B, HLA-E, SLC25A13, LRRN4, LAMA1, AKAP13, TUBA3C, PSG6, PPP6C, RGS20, DIPK2B, VARS1,
ZNF37A, TUBA3D, IL7, ARHGAP22, GMPR2, ARFGEF3, BCR, FCGR1BP, RAD51AP2, APBB3, DMRTC1B, CNN2, MAGEA12, MBL2, ST3GAL4, ZBTB5, PHYHD1, IGBP1, TNFRSF4, FAM89B, CDR2L, KLHDC8B, TRIB1, MBD3, FLOT1,
TBC1D3, PLCB2, CMC1, GGPS1, HINT2, GPRIN3, UBLCP1, WWC3, CPSF7, SLC41A3, ARHGAP11A, RRP9, NFATC3, TAF1A, CTSZ, CHM, ZNF2, RAB2B, PAK1IP1, SRSF7, MYCBP, NBN, EPC1, CDK11B, RBM44,
GZMK, CD70, GRM3, GJB1, CENPV, MMP24, KRTAP5-3, NIPA1, TEAD4, DUX4L2, PUM2, RPL39, CSMD1, RXRA, SPINK7, TEX30, TRIP4, RAB20, DNAH8, CSDC2, CCDC81, UTP14A, MRPS7, S1PR3, HHAT,
BAX, ANXA6, GFM1, C12orf75, LRRC52, HAND2, COL26A1, AQP11, TMEM80, TNFRSF17, STARD3, SMAD7, LRRC56, JKAMP, MAFIP, SRSF3, PLEKHA3, OSBPL9, TFDP2, CFAP36, KMT2C, PHF1, ITGA7, ZNF491, TBC1D22A,
CCSER2, GPC2, TCEANC2, CEP112, ZFP3, KIF14, OVOL2, SRC, FDPS, MIA, BICRAL, MRPL47, AGAP6, NOS1AP, CD300A, MARCO, RORC, NLK, NTN5, TRAPPC6A, PLIN1, ROBO3, FANCB, ADAMTS4, TRIM16L,
DEFA3, ODF2, SLC25A6, TRAF3IP3, PMEPA1, HMG20B, MYORG, WDR3, NEB, FCER1G, CENPL, PTPDC1, SHC1, GTPBP6, RERE, RC3H2, FRMPD4, ZBTB45, FBXO48, CYS1, GARRE1, PRDM14, SLC18B1, STT3A, ANP32E,
TTC27, CLPTM1, TGIF2LY, POC5, MRPS9, ZSCAN10, ADAT3, SCARA3, SMCO3, DCAF4L1, RFXANK, ADGRB2, C2CD2L, ATP6V1G2-DDX39B, EIF3D, LIMS2, HIF3A, RNASE3, GZMH, GIMAP5, TACC1, MMP2, CYTH1, KRT222, EFCAB5,
SYNRG, FKBP7, SLC13A2, CLDND1, SET, CBY1, BSND, BCL6, RABL2B, NARS1, CDC20, AIF1, ZNF576, BRMS1L, KIFAP3, CTSV, CC2D2A, TUBB6, CHAMP1, RNF213, TAF9B, SLC25A2, MBLAC1, P2RY8, USP53,
PROS1, PCDHGA8, KDM7A, LMO3, FAM120C, SULT1A1, LINC02903, PTCHD4, EIPR1, ARID5B, GSN, MPI, CCDC28A, CATSPERZ, ZNF205, NUF2, PRR20E, NR5A2, IQCN, MRTO4, KLK8, PEX39, CFAP96, HIPK3, TIPIN,
MEDAG, USP27X, UPB1, ABHD17B, F11, C1QTNF1, EYA4, OSCAR, ZNF823, DHX58, GPR137B, TNRC6C, C17orf100, TENM4, AMY2A, TAFA2, DAP3, XIAP, CD53, CKS1B, PPARD, LIMS1, IBTK, GZMM, CNNM2,
ALG1, TTN, FBXW7, CLIC4, KLK2, BIN3, CTDSPL, KDELR2, NRDC, GALNT18, ETV6, MAP1LC3B2, A2ML1, LINC01565, CMPK2, NNT, ABHD16A, CLEC7A, LRRC10, PPP5C, RHOQ, WFDC13, UQCR11, ADAMTS2, FAF2,
SFTPB, AP1M1, PDILT, ZNHIT1, GPSM2, TXNRD3, DAB2IP, SMARCD3, NDRG2, LAMA3, PGAP6, SIN3B, ZAP70, ELP3, TERT, TXNL4B, ABCC5, CELF1, MISP, CYP21A2, MECOM, OR56B1, PABPN1L, UNC80, AIFM1,
WDR81, COPS7A, CREBL2, NR2C2AP, LPIN3, SPAG11A, PLEKHF1, TSPOAP1, HAAO, LORICRIN, RGL3, WFDC10B, TPM1, GPATCH4, GOLGA4, SLC22A3, AK2, KIF5B, ANGEL2, ZNF879, JCHAIN, ZNF12, TEX44, MAML2, CFAP68,
RET, STIM1, G6PC1, UXT, PDE4DIP, AGAP2, BUD31, CNNM3, AGAP4, DENND2B, GLIPR1, MYLK3, ANK3, ANKRD33B, ITPRIPL1, ZDBF2, HERC2, SOX5, SYS1, SOCS4, CDKN2D, PRDM15, CAV1, PPP1R10, DUX4L7,
CCZ1, RPP25, NEU1, PALB2, ARFRP1, FAN1, ITGA3, RAB14, NPLOC4, DNAJB5, VPS52, ESF1, NUFIP1, CENPBD1P, ZNF772, BAG1, COPS5, C22orf42, AGPAT3, TMEM183A, RAB15, ANO4, CUL4B, RLIM, PSMB1,
GK5, LCE1C, MID1, TICAM2, PLCL1, ZFAND3, IFNA21, CPNE8, GNAI2, WASHC2A, TBC1D17, GATD3, SIK2, FKBP10, USP22, CPNE7, DOK4, ABTB2, COL7A1, CPSF4L, SYT12, CERT1, COL22A1, PARD3, MAPK1,
RFX2, NPM3, ASH1L, IFIT1, SFPQ, KCNJ9, YWHAB, SERPINA6, MGAT5B, EVX1, RFC2, CSAD, CATSPERE, COX7A2L, PLS1, KIF11, ACAN, TMEM87A, RAB6A, PSMB5, NECAP1, PRDX2, EXO1, SLC11A2, ZNF737,
DORIP1, TCAF2, TIGD3, SCFD1, SV2C, ACTR3C, ZSCAN25, PXYLP1, CBFA2T2, LIMD2, TREML4, PRR16, APOM, GPN3, EIF4G3, HIC1, FNDC4, CSMD2, ALG9, VCAN, GLCCI1, HSD11B1L, ITIH5, MS4A12, ELFN2,
GPATCH2L, OAS2, ADGB, CCNA1, SAFB2, ENPP5, PRMT3, HPS3, PRKG1, ZFAND5, CACNB2, CCL21, EPHA8, NUDC, AKAP17A, CCDC121, GTSF1, CIBAR1, SS18L2, VPS45, ABL2, CD8A, IFT74, VAT1L, CCDC24,
RNF31, ANGPTL4, PPCDC, SLC39A3, UGT2B10, GPHRB, LYPD5, CACHD1, FABP3, ZFYVE26, SLC30A7, INTS12, BOLA2, PRRC2A, OR56A1, ASB14, VRK1, DEFB121, SERPINB5, GADD45A, TSPAN33, ACVR1C, IL23A, EIF1, GLP1R,
OLA1, HLA-DRB5, CDKAL1, LHFPL6, PID1, DNAH7, CDKN2B, GP5, TERB2, ENY2, MICOS10, NCSTN, PRSS1, RADIL, TAT, STX4, SRARP, PCGF6, FBXO46, ZNRF2, KRTAP4-2, UCN, LATS1, YES1, CIC,
HNRNPC, LUC7L, CNTNAP4, ZNF335, RNF135, PCSK5, GSTK1, FAM216B, FAM110D, SGF29, TBL1X, GAB2, ELAPOR1, FBXO27, CCL7, STRN3, PLCD1, VANGL2, SYTL3, TMEM171, PLEKHG4, PLA1A, ADGRA3, HOXC13, ECT2L,
ADAMTS5, PRAMEF20, PRPF40B, ZC3HAV1, AAAS, GADD45G, KATNA1, PLSCR4, PLA2G5, TDRD5, SLC2A11, THOC2, HAND1, PSKH1, NBPF11, F8, PPP1R12B, PSMD9, SHANK2, ENOX2, PRKAG2, RBM6, SPAG8, REG1A, ENTR1,
HCG26, ODAM, SLC1A5, TMEM212, SCAI, CCNY, OTULINL, DDX25, COG3, C2orf68, CXXC4, MCTP2, RGPD1, ARL6IP5, SH3YL1, HYLS1, ACADL, TTC23L, RBM5, FEM1C, ETFA, FBXL13, USP50, DCUN1D3, ICE2,
KIF2B, HCK, OCIAD2, TRAPPC2, ZER1, TUBB, HAUS4, HSD17B6, SLC30A3, TNFRSF1B, RING1, MCL1, COQ6, SLA, SERINC2, H4C16, KRTAP13-2, ANAPC7, FUBP3, ARHGAP33, IPCEF1, DUSP19, DARS1, ATP2B4, IKZF5,
FBXW9, BCAP31, TMEM168, DNASE2, CRCP, LHX8, ZNF682, AIFM2, ABHD12B, STARD10, ZNF687, USP7, CD36, ARHGEF33, SDR42E1, RPLP0, CBFB, SLC17A3, AGER, DDX21, ANO1, IMMP2L, BRD2, NAA60, RIMS3,
UTS2B, MAPDA, KMT2E, CCDC27, FRY, CBS, SLCO2B1, TLN1, LINS1, OPTN, PRR7, ZNF157, DYDC1, KCNK16, DCP1A, GAD2, ZFP42, MAP3K5, ZBTB41, SLIRP-OT1, PHACTR4, APOL6, DMRTC1, C6, CSTB,
NEIL2, TRAPPC10, SCUBE3, GYPC, CD200, ATP5F1D, VGLL4, UBTF, KANSL1, MAD2L2, RFPL2, CRTC1, EDA, ST7L, PSMB11, PACRG, TFPI2, COPG1, ARHGAP8, PAK4, ADSS2, TRABD2A, S100B, CLCN1, CLEC12B,
EIF2D, DTX2, NIPA2, ESR1, CSRNP1, ACYP2, GRM6, STX1A, OR10W1, PCDH11X, CYTH2, SLC67A1, FAM3D, TMEM106C, ANO3, ODF1, PLG, TTC28, KIF22, C10orf67, GARS1, PWP2, ZNF341, SHFL, USP24,
ZNF580, PRAMEF17, KPRP, MAP2K3, RPS11, BANP, FZD8, RNF39, ATF3, ZNF41, NAXD, ZNF71, TPM2, NT5DC2, TAX1BP1, KDM4E, FXYD3, RNF168, PNLIPRP3, DBP, ATP6V1C2, PRMT2, PEDS1, TTPAL, KATNIP,
FAAH, TRIM40, RAB37, TRMT112, PDE6B, KCNC3, ACTB, MUC13, MYOM2, ATXN3L, DEPDC4, OTUD5, OR9Q1, NSG1, FKBP5, CALHM4, RAD51D, ARHGAP17, KIF4A, REC8, KIF23, HSDL2, DUSP22, DAOA, TENT5B,
LSM5, MCM8, NOXA1, ZNF436, DUSP11, POLE3, PLCD3, RACGAP1, LCP2, PTGIR, GTF2H3, PBRM1, FHIP1B, TCEAL9, LRRC70, CAPG, POLR1C, CNBD1, JMY, NEK6, SF3B3, ZNF26, SLC18A3, RASL10A, FBXO32,
MRPL22, HAUS1, OTOGL, PPARGC1A, HPD, GNA15, PDLIM4, ARHGEF9, CCDC33, WDR7, CDCA8, MRPL35, MED15, NLRX1, LDHAL6B, KISS1R, ANO10, RAD9A, ZNF793, LGALS8, COX18, DNAJA4, SCN4B, GPR22, SPTB,
BORCS7, DUX4L5, UTS2, TMEM116, SCAMP4, SYK, DDT, NPVF, CFAP298, EDEM3, SPG7, TOE1, CCZ1B, TSPAN15, NEFH, KBTBD3, ATRAID, ERBB2, MYG1, ING1, GPR83, TC2N, FAM193B, EIF3E, PSMG4,
ADGRA2, PEDS1-UBE2V1, TSHR, JAK2, PRKCD, CD1E, CTDSP1, OVCA2, FOXB1, BOLA2B, GPC3, TMC7, CFDP1, RBFOX2, SHC3, TINF2, NIPSNAP1, NIBAN3, UBXN6, ZBTB7B, FGF18, NAA10, HIVEP2, FAM193A, KCNH4,
HYAL1, H2AC1, CEP63, NCAPH2, SKIDA1, GCNT2, CTDSP2, LRG1, PPIL1, IDH3B, FIP1L1, TTC8, SOS1, CDK2AP1, HACD2, IGF2, COPZ1, BACE1, ANKMY2, PPM1H, VPS26A, SF3B5, RAF1, CYC1

Link: http://www.ncbi.nlm.nih.gov/gene/7157
